Organism: Rattus norvegicus
Source: Alliance of Genome Resources disease annotations
Evidence codes: IAGP association of genotype and phenotype; IEA electronic annotation; IEP expression pattern; IMP mutant phenotype

Associated genes (13):
- Fcgr2a (Fc gamma receptor 2A): implicated via orthology, IEA based on FCGR2A (Hsa)
- Cd28 (Cd28 molecule): implicated, IMP PMID:12750179
- Crp (C-reactive protein): implicated via orthology, IEA based on CRP (Hsa)
- Gimap5 (GTPase, IMAP family member 5): implicated, IAGP PMID:12097339
- Ccl28 (C-C motif chemokine ligand 28): marker, IEP PMID:19393265
- Ednrb (endothelin receptor type B): implicated, IAGP (Ednrb<sl>) PMID:22975636; IAGP PMID:22975636
- Il2ra (interleukin 2 receptor subunit alpha): implicated via orthology, IEA based on IL2RA (Hsa)
- Fcgr2al1 (Fc gamma receptor 2A like 1): implicated via orthology, IEA based on FCGR2A (Hsa)
- Tnf (tumor necrosis factor): marker via orthology, IEA based on TNF (Hsa)
- Csf1r (colony stimulating factor 1 receptor): implicated, IMP PMID:30249809; IMP (Csf1r<tm(EGFP)Tset>) PMID:30249809
- Fcgr3a (Fc gamma receptor 3A): implicated via orthology, IEA based on FCGR3A (Hsa)
- Themis (thymocyte selection associated): implicated, IAGP PMID:22275874; IAGP (Themis<m1Adej>) PMID:22275874
- Vav1 (vav guanine nucleotide exchange factor 1): marker, IEP PMID:10433093

Further genes annotated to more specific terms (6):
Foxp3, Magt1, Was, Washc4, Wasl, Wipf1

Disease: lymphopenia
A leukopenia that is the condition of having an abnormally low level of lymphocytes in the blood.
Identifier: DOID:614
Synonyms: DECREASED TOTAL LYMPHOCYTE COUNT; lymphocytopenia; lymphocytopenias; lymphopenias
Parent terms: is a primary immunodeficiency disease; is a leukopenia
Child terms with annotated genes: X-linked immunodeficiency with magnesium defect, Epstein-Barr virus infection, and neoplasia (1); Wiskott-Aldrich syndrome (5)
